Organism: Arabidopsis thaliana
Source: Gene Ontology annotations
Aspect: molecular function
Evidence codes: IBA biological aspect of ancestor; IDA direct assay; IEA electronic annotation

Genes annotated directly (1):
- SFGH: enables, IDA PMID:11888210; IEA; IBA

GO term: S-formylglutathione hydrolase activity
Catalysis of the reaction: S-formylglutathione + H2O = formate + glutathione + H+.
Identifier: GO:0018738
Parent terms: is a thiolester hydrolase activity
